HP_ABNORMAL_OCULAR_ADNEXA_MORPHOLOGY
Homo sapiens, MSigDB 2026.2.Hs, Human Phenotype Ontology

Abnormal ocular adnexa morphology. A structural anomaly of the adjacent structures (i.e., adnexa) of the eye, defined as the lacrimal apparatus, the extraocular muscles and the eyelids, eyelashes, eyebrows and the conjunctiva. []

Exact source: HP:0030669

Members (1699):
TAF6 CFAP418 MTX2 SLCO2A1 IFT80 DYNC2LI1 MT-TL2 LAS1L LIPH LUZP1 SPOUT1 NR2F1 OTUD7A TBCB LEMD3 SLC29A3 NXN MESD DYM AFF3 CLCN4 ARL13B PDPN COG8 MLPH
DST KRT71 POU2AF1 SOX6 WDR73 FASTKD5 HDAC4 HEATR3 NIN HPD COPB2 UFC1 BTD STAG2 JMJD1C PEX16 KIAA0586 TNFSF15 COPB1 ADAMTS2 PCDHGC4 MANBA PGAP1 ESAM HSPG2
COLEC11 MSL2 CNKSR2 TYMS ALDH1A2 GDF11 SPIN4 HR RIT1 CDK13 TBX1 DPH5 COL7A1 MPLKIP MAN1B1 KITLG TGFBI TARS1 IRF4 PEX2 CDH1 IRF6 CNOT3 RNU5B-1 UBA5
TRAF7 SRCAP NECTIN1 SMARCA4 TM2D3 ATRX EDNRB NAA10 BCL11B TPRKB VPS35L PCSK9 GTPBP2 XYLT1 DYNC2H1 TTPA KCNK9 BPTF ERCC1 MAU2 ENG ERMARD UGGT1 OFD1 UBAP2L
HGD IFNGR1 ZNF699 PIGW TTC8 TRIP12 FANCC RNF2 RFC2 CHD4 DLX4 KRT10 TNFRSF13B FAM149B1 HCCS GPR101 SEMA5A PPP2R3C PTH1R KRT14 USP9X KCNMA1 GNPNAT1 CSF1R NR4A2
TLK2 SARS1 ESCO2 ACD PPP2R5D SASH1 TMEM53 KAT5 RPL15 WAC ZBTB20 SMO RFX7 MAPK1 ATP6V1E1 SUMF1 ADAMTSL2 CCDC8 BLNK GPC3 AASS CCDC22 SOX5 MRPS2 RHOA
FOXC2 GRIN2D ATP6V0A2 WDR37 MEGF8 KIT BORCS8 SAMHD1 DOCK7 KCNH1 ETFA SEC24D VPS51 EIF2AK3 MAB21L1 SEPTIN9 IFT122 RPS29 WNT7A GRIA1 LRRC7 PYCR2 CHRND TBC1D24 PRKCZ
COMT CPLANE1 LIMK1 AFG2B HELLS MUSK SIAH1 CHASERR MSMO1 TMEM107 NDC1 CDK5RAP2 RPL10 EPS8L3 RAI1 OCRL MEFV EIF5A SON VAMP1 SGSM3 KMT2C IL10 PIGL SEL1L
CHAMP1 SNORD115-1 FBXO31 SETX FAM177A1 TMEM63B PRTN3 CASZ1 SHMT2 RNF135 PEX13 SMCHD1 EDA2R CDC42 JARID2 TBX6 EFEMP1 ITPR3 FANCL RPL8 AXIN2 AP1G1 PAFAH1B1 ARCN1 CEP41
SF3B2 SLC1A3 P4HB MMP23B KAT6B POLR3A WT1 ASPM LIG3 FBXO22 SLC2A1 NEK9 TOR1A RLIM TRAPPC9 PGAP3 TIMM50 CEP295 TALDO1 FGFR1 FAT4 FOCAD KIF7 MRPL12 SLC9A7
DACT1 DDB1 PYCR1 MTTP TUBGCP6 DCLRE1C FOXG1 FRYL COX5A NOTCH2 DNAJC30 SCN2A NOTCH3 GMNN SEMA3E UGDH SC5D ALG14 SOX11 SLCO1B1 VPS13B GTF2IRD2 HNRNPH1 KDF1 FRG1
COL1A2 SLC2A10 SMARCE1 ADARB1 BBS1 RHOBTB2 SALL4 LRBA BBIP1 KRT25 AGO1 ABCA1 TFAP2B KMT2A ZNHIT3 BCAS3 G6PC1 TP63 H4C11 LIFR ANKRD11 BBS10 AP1S1 NDN PTEN
RPS20 FKBP14 MCTP2 KCTD1 TFE3 SOS1 GNPTAB LMBRD1 BCR HLCS SLC35A2 ELFN1 ASCC3 STXBP1 MEIS2 MTHFS PDHX COL25A1 CLDN1 PTPN11 SLC6A11 UFSP2 ZNF423 PACS1 ZIC2
HECTD4 PHOX2A LGI1 SF3B4 CACNA1B FANCA KIF14 ARPC1B PTDSS1 ALX1 HCN1 MAGEL2 RYR1 PLCD1 HERC2 SRY MATR3 EMC10 PEX11B TUBGCP2 TSR2 MECP2 ASPH HMGA2 CAMK2A
LETM1 AMMECR1 PLXNA1 NUP85 DDX59 EXOSC1 MLXIPL CARD14 ABCA12 MED12L C2CD3 HIVEP2 PBX1 B9D2 PCNA TWIST2 ACTL6B CARS1 NBAS RBSN KRT74 CSGALNACT1 RNASEH2C IFT43 IL11RA
HS2ST1 ARID2 CD96 RAB23 APC UBR7 COG1 VPS37D RBM10 PI4KA GLI2 TTI2 CUX1 BUB1B EXTL3 AP3B2 KMT2E PKDCC AAAS SIX5 APOB FANCE DDX3X ZFX KIAA0753
ADAM17 ALDH1A3 PRR12 KRT85 PLXND1 ASH1L CLIP2 BCL10 TRPS1 LPAR6 SOS2 LYN MID1 ROR2 ABCC9 KRAS GNB2 STRA6 NAA80 POLG NIPBL CPLX1 SLC1A4 CD79B KDM1A
NTRK2 ALOXE3 RPL31 STX11 NPAP1 EXOC8 PPFIA3 SPINK5 NCDN RPS10 TENM3 MAF MAN2B1 RPL9 KIF11 EIF4A2 POU4F1 SLC13A1 ERCC6 NALCN ABCA5 ATRIP COQ4 TMEM147 PLOD1
CST6 FBLN5 CASP2 PPP2R5C PLAA NEK1 RNASEH2B QRICH1 UBE2A AGR2 ATP9A NIPAL4 FEM1B SPEN CLTCL1 SLC37A4 BIRC3 PSPH APC2 WNK3 FIBP PRRX1 ACER3 POLR3GL PDE6D
SH3BP2 PTPN22 PIEZO1 RTTN RPS26 COL11A2 BBS7 FGFR3 RAP1GDS1 POLR1A GNAS SUZ12 H1-4 NONO FGF10 BTNL2 CCDC47 ACVRL1 DGCR6 BANF1 DDB2 BRAT1 SLC6A17 FANCD2 TNPO3
DVL3 ALDOA LIPN ADA2 RPS24 RPL11 IFT172 EXT2 COL1A1 SLC17A5 FRAS1 TWIST1 PIK3CA BLM ACTB TSHZ3 B4GALT7 SLC19A3 AGO2 GINS3 CBL AMOTL1 CLCN3 SPIB FRMD4A
OTUD6B ERCC4 ODC1 WDPCP CTLA4 BRCA2 PPP1CB RREB1 TASP1 NDST1 TCTN1 ZPR1 ARID1B ABCG8 TBX15 TUBB3 PPM1B APTX PCNT ADAT3 YY1 DLK1 PNPLA6 SET CCNQ
DHCR24 FTSJ1 ZSCAN10 OSGEP ABL1 STX1A GABRB2 DPP9 SOX4 NLRP3 TKT IL12RB1 FANCI PIGS PUM1 ROBO1 VDR NDUFB11 PEX26 KANSL1 RAC1 WBP4 FOXL2 COL5A2 KCNE5
CEP63 LMX1B IFT74 PRKAR1A ZNF462 RAF1 CNTNAP1 SNORD116-1 NFIX UBAC2 DOCK6 CR2 PLEC GTPBP1 FGF20 DBR1 ATXN7L3 NAGLU FHL1 DUX4 IARS2 PEX3 PLPBP GJB6 RPS7
TMEM231 ARID1A ETFDH PAX6 FANCM PRMT7 CCDC32 ETFB ERCC8 GPC4 AIRE TOP2B SNAI2 ERLIN2 HLA-B DHRS3 BBS2 AMPD2 KATNIP RNF125 GPRASP2 IL12A-AS1 QARS1 CDKL5 MFSD2A
BGN FBN1 CLCN6 EP300 NAA20 DHODH COL5A1 EHMT1 WRAP53 CACHD1 KCNB1 HUWE1 IL6ST FANCB H4C9 GABRG2 RBBP8 IGF1R PIGG INPPL1 YWHAG NSD2 TBX22 LDLR PHIP
ADAMTS18 LIG1 SAMD9 KDM2B MEG3 PHOX2B SEC31A TREX1 FUCA1 PUF60 ALX3 TGDS MC1R DPYSL5 BBS5 CEP290 HECW2 ASXL2 NAGA SVBP ARMC9 SCN9A POGZ CRIPT CDSN
HNRNPR IPO8 CEP104 GNS PUS1 PSMC1 ALG12 TNFRSF1A TRAK1 SRRM2 GLIS3 BCORL1 BRPF1 KCNJ5 SMARCC2 CIT DOT1L TLR4 SIM1 SCLT1 DPH2 IL12A GABRA3 LRRC8A ERCC3
MGAT2 HID1 RNU4-2 NGLY1 MPC1 KIF21A CCDC88A STAT4 GPC6 APOA1 POLA1 FKBP6 WAS PQBP1 ATP2A2 TOE1 SMS WDR19 AIP AFG2A CYP27A1 SHROOM4 XPO1 EXOSC9 PDGFRB
UBE4B RFWD3 CDCA7 ARL3 CCBE1 PEX1 EFNB1 CHMP1A KDM4B NKX6-2 FREM2 ZMPSTE24 MAP2K2 COG7 PRPS1 EXT1 TBCD SMOC1 SLC13A5 ANTXR1 PPP1R12A PDE4D NSUN2 GALNT2 BRF1
WASF1 RNU7-1 TCTN2 NOVA2 MAN2C1 RMP64 RIN2 KLF13 PREPL TERC WDR35 BMPR1A ITGA6 BAP1 NUP188 PKHD1 HRURF PEX5 SPOP PAN2 SNRPE GRIA3 BICRA BLTP1 FAR1
SCN1A SMC5 GJA8 UFD1 EDAR CUL7 AHI1 SLC30A9 KDM5B NRCAM IFT140 H4C5 RPS27 PIEZO2 BCL11A COG6 KCNN3 RNU12 DYNC1H1 LBR IL2RG IGLL1 INPP5E XYLT2 GATA2
LSM11 DMXL2 MYL11 ATP6V1A GATAD2B RAD51C SATB2 SPECC1L DNASE1L3 DHDDS MYMX PPP3CA DRG1 GABRD CDK6 OTUD5 RRM2B ANKH FLNA ASPRV1 BBS4 SCN4A ATP1A2 SCAF4 SGSH
AP3B1 PGBD5 IDUA TRIM33 ATP7A KCNK4 PTCH1 POU3F3 GTF2I TRAPPC10 TAPT1 PORCN RPL17 SOX9 TNNI2 KIFBP KIF15 HYLS1 TMEM218 BMP1 DEPDC5 DHX16 APCDD1 CASK ZNF469
GTF2IRD1 MYO5A HGSNAT ZMIZ1 FIG4 FILIP1 CTNNB1 LRP4 BCS1L RALA KDM6A MITF CLTC PITX2 PGM2L1 DYRK1A RPS17 PCLO FAS IRX5 DEAF1 FERRY3 PURA TRIO DPF2
RPS19 DSC3 MTOR ERCC5 DGCR8 CSNK2A1 IFT52 TSPEAR B3GLCT KRT81 TUBB2B GLI3 NLRP1 MACF1 CHRNA7 MRAS DSE CDH3 SLC45A1 ARL6 EGFR FZR1 LYZ KCNJ2 ASXL1
COA3 PHF6 TCF3 ALG9 GDF2 WDR4 MED27 PIK3R1 JKAMP CTNND1 ZMYND11 RAB11B TTC5 HNRNPC OBSL1 ANKLE2 MEF2C BRD4 DDX11 SLC3A1 CHD7 NMNAT1 NBN LPL PHC1
COL3A1 EFTUD2 GJA1 SLX4 AARS1 ZNF526 CYFIP2 ZMYM2 TRIP13 XRCC2 GBA1 BRAF GRIP1 AIFM1 YWHAZ FLI1 TBC1D32 CDC42BPB SMC3 MED13 C1GALT1C1 NECAP1 PALB2 SLC6A1 GABRA5
TBX2 CANT1 TUBB GJB2 SOX10 KLHL20 TRAPPC14 WNT5A NOD2 KDM5C DUX4L1 EMILIN1 STAC3 TNRC6B GPT2 YARS2 PTPRF RET HNRNPH2 TENT5A STIL TRPM3 GON4L CERS3 RAG1
POLR1D CCND2 LRRC8C SCN3A TEFM COL9A3 CD79A TTC7A SDCCAG8 TNFRSF1B CRNKL1 GSN TCF4 ADNP NELFA PIK3R2 CCDC28B PIGB SYNGAP1 SLF2 PCGF2 GLA KCNJ8 KCNH5 PIBF1
LMBRD2 DENND5A FAM20C MKRN3 CENPE SHANK3 PSAT1 HHAT PIK3CD UMPS PIGU ACTG1 TERT DLG3 RTEL1 RPGRIP1L DDHD2 MYOD1 SEC24C NUAK2 DVL1 RAB3GAP2 TAF1 TBX4 KCNAB2
ANKRD17 RECQL WNT4 PDCD6IP STAT3 CHSY1 FOXP1 TNFRSF13C PAX3 RBL2 RTL1 PAX1 SLC39A13 METTL27 RALGAPA1 ZEB2 BTK EFEMP2 PLK4 REL MYT1L SETBP1 NCAPG2 AEBP1 ATR
AKT1 CHST3 UBR5 BUD23 IGHM GSC INTS1 IFT27 MMEL1 YARS1 SZT2 PPP2R1A KREMEN1 EXOSC2 TONSL TXNL4A ERI1 HIC1 RNF168 ABHD5 C4A AP4E1 CHRNG LAMA3 CKAP2L
KNSTRN ITGB6 LONP1 CTBP1 RNU2-2 POLR1B IL7R IKZF2 ALOX12B MAP1B GNE TRIM32 NOG NFIB FLNB MED13L GREB1L GABRA2 LARP7 LMNA TUBGCP4 NAA60 RIC1 RNF113A CACNA1A
FRA10AC1 MED25 PUS7 COL9A1 XPNPEP2 CD28 EDNRA PIGK RAB34 AMER1 EYA1 TAF13 NUDT2 DHX30 KRT1 ORC6 MARS1 OCA2 ECEL1 TCP1 MBTPS2 PSMB8 HLA-DPA1 ZNF711 ANO10
DALRD3 PSMD12 CNTNAP2 PEX19 ADA RBMX HMOX1 VPS33A DYNC2I1 PAK3 CD151 WASHC5 ST14 UBE3A PIGY PPP1R21 AP1B1 ITGB4 HBB NUS1 DKC1 LTV1 GORAB WDR26 FGD1
LRP1 UHRF1 SATB1 FOXC1 PGM3 JAG1 SNX14 TOGARAM1 SLC6A9 DIS3L2 CEP120 SIX2 MSL3 GATA1 KICS2 MKS1 HDAC8 PDE11A UBE2T ASAH1 NEUROG1 DAND5 MTSS2 HSD17B4 BMPER
HBA2 TMCO1 KMT2D MYMK GABBR2 SV2A RRAS PHF8 NARS1 LMNB1 MAB21L2 TINF2 PRDM16 FOXP2 EEFSEC TBR1 FAM111B KRT4 FGF5 PTCH2 ELN AFF2 B9D1 DDR2 WNT10B
MKKS DDX6 NRAS SCN8A SLC4A10 SETD2 LIG4 PNPLA1 RPL35 HS6ST2 CHD1 ANAPC1 COX7B BBS12 PEX7 ZBTB24 FREM1 HLA-DRB1 DSG4 ZNF407 CENPT POLRMT SPI1 PAK2 THOC6
FGFR2 CD19 HPGD CREBBP CCR1 TRMT10A GTF2H5 PSMB10 KCNC2 RPL18 UROD GP1BB BMP2 CACNA2D1 EDA NSDHL B3GAT3 KDM5A RPL21 CDH11 ACBD6 AFF4 ICOS PIGQ ATP1A3
RERE TACSTD2 NPHP1 BUB3 NEXMIF NAV3 SUPT7L MAP2K1 MED12 MAPRE2 SMAD4 AUTS2 HIRA PITX1 TYRP1 RASA2 LZTR1 PIGN RAG2 NSD1 KRT6B COL11A1 PEX6 EDARADD DPYD
APOE ZSWIM6 ARVCF PIGA BRCA1 UROS UQCC2 SPRED2 INPP4A ALDH6A1 KMT2B SH3PXD2B DPM1 ARX UBR1 MOGS WWOX KPTN NPM1 CTCF MASP1 PTPMT1 TMEM67 RAD21 SKIC3
MN1 ACSL4 FAAP100 ECM1 PLG SCARB2 SETD1B FLT4 SPTBN1 TAF4 RAD51 WDR62 CCNK ALDH3A2 SNRPN SLC38A3 ALG3 DOK7 GFRA1 KAT8 MAP3K7 TFAP2A PGAP2 HNRNPK UGP2
CPAP MAPKAPK5 AHSG ARHGEF2 SETD1A SAT1 SCARF2 NKX2-5 CEP57 EBF3 TBX3 CIROZ FDFT1 KRT86 MAPT PIGV ITPR1 CEP19 ZNF292 SCAPER CRKL LTBP1 TRAF3IP2 PEX14 ATAD3A
CWF19L1 SUPT16H GAD1 HLA-DPB1 CTNND2 GNAQ IFT57 LEF1 TMEM138 RIPK4 CTC1 FBXL4 EIF4H EPHX2 EXOC2 ALG2 PIGO EED DCHS1 HERC1 KRT83 SNAP29 CLP1 NDUFS4 TRIM44
CHD8 STEEP1 DOCK3 SMAD2 EDEM3 CTSA SCNM1 IGBP1 ZIC1 MBD5 CAMKMT MED16 SMARCA2 SIX1 MDGA2 FLCN KANK2 SMC1A GPKOW TCF20 CHD3 SNRPB RMRP BRIP1 BCOR
HEPHL1 POLH DOLK PRKD1 RPL5 SLCO1B3 ORC1 RB1 TGFB2 BBS9 RRAS2 PPP1R15B WNT9B MYH3 LZTFL1 SYNJ1 PWRN1 RAC3 DPH1 RRAGC FANCF COLEC10 PRKAR1B PARS2 TOPORS
RPL35A VMA22 CELF2 SUFU CNOT2 SLC35C1 DNM1 SETD5 RPS6KA3 FGFRL1 CHN1 AHDC1 CTU2 MICU1 AKT3 CBY1 SLC25A24 TYMP NFIA IL23R SLC1A2 GALNT3 SLC39A4 SIN3A VARS1
COL18A1 RNASEH2A IL1RAPL1 ZBTB18 VPS53 IFT56 CRTAP RAPSN TELO2 WASHC4 HNRNPU IFIH1 RBPJ CILK1 NECTIN4 PKP1 NUDCD3 CHRNA1 SOX18 METTL5 HSPA9 MAD2L2 MYCN PPP2CA DNA2
PWAR1 PPP1R17 TRMT1 CEP135 CC2D2A SREBF1 GHR RPL27 SMPD4 MARK2 PMM2 STAG1 PAH REV3L CHST14 CDON DYNC1I2 CWC27 NOP10 CDK10 SALL1 CLCN7 NSMCE2 CSPP1 DCAF17
NF1 CEP152 WSB2 TGM1 TRIM8 CDC45 TGFB3 TBK1 UBE3B MAFB DONSON ADAR PTCRA MPDZ PSMC3 RDH11 FERMT1 ALX4 APOA2 XPA NHP2 CYP4F22 ANK1 FBXO11 STRADA
FANCG HOXC13 WARS1 IGSF3 DNMT3B PSMB4 UNC80 CCT3 PHF21A CUL4B KIF26A NUP37 HBA1 DSP SDR9C7 WLS LSS H3-3A POLR1C ITGA3 TGFBR1 TRAPPC11 CDK19 DHX9 DHCR7
DNMT3A BUB1 CACNA1G TBL1XR1 EPG5 IRF5 INTS11 CERT1 DGCR2 RUSC2 PTBP1 EDN3 HPDL CDH2 CHD6 RAP1B FGF12 TRAIP RPS15A ITGA8 HOXB1 HRAS RPS23 WDR83OS SLC26A2
IDH1 SMARCB1 TCOF1 PARN KLRC4 OGT IKBKG DYNC2I2 CAMK2G LRPPRC KRT17 WNT10A GJA5 KATNB1 TCTN3 COL17A1 PACS2 RAB18 TMEM237 FGF3 H4C3 NCAPD3 SKI IKZF1 PRDM13
SYT1 C12orf57 NCF1 TYR SLC9A6 PRORP PLCB4 SPRED1 ATN1 SMARCD1 EEF1A2 RECQL4 STT3A SPART KMT5B SHOC2 MVK MALT1 GTF2E2 TMEM216 SULT2B1 CRELD1 GUSB DNAJC21 CHD5
ADAMTS3 HK1 UNC13A ATP6V1B2 HIBCH NSRP1 ADH5 ERAP1 THUMPD1 YWHAE GMPPA HMX1 GATA4 GLE1 FH OTX2 ERCC2 MCM7 SASS6 NANS PIK3C2A USB1 EDN1 VAC14 KAT6A
RAX ABAT KNL1 ASXL3 EZH2 PIGT TBCK MCPH1 PEX12 TFRC TBL2 ESS2 TUBA1A JUP RNU4ATAC TMEM94 CEP55 XPC PEX10 PRKG2 FZD2 RSPRY1 EBP RPL26 TMEM270
LDHD RPS28 KDM6B ZNF148 STX16 PHGDH LRP2 CHUK TET3 GTF3C3 ATM MADD ACOX1 TRRAP SEPHS1 BAZ1B RYR3 ZC4H2 LTBP3 PRIM1 SLC32A1 FBXO28 CAMTA1 KCNA2
